Set: GOBP_CELL_PROJECTION_ASSEMBLY
Species: Homo sapiens
Database: MSigDB 2026.2.Hs, GO biological process
Description: cell projection assembly
Exact source: GO:0030031

Members (584):
CCL19 RABL2A TACSTD2 RFX3 EVL DMD MYO10 CCDC88A FOXJ1 TWF1 WASF2 ADAMTS9 HTT RAB5A DNALI1 FHDC1 MPHOSPH9 OCLN KCNJ10 OPHN1 KLC3 RAB17 CELSR2 GOLPH3 MSTN
PTPRO CFAP53 KIF2B FBF1 DNAAF19 PIERCE1 DBNL F2RL1 HYDIN VSTM5 MCRS1 CFAP161 NPHP3 ARF4 CDK10 CUL3 IFT140 NRP1 CCR7 SEPTIN9 CFAP184 CDH13 CEP97 LIMA1 IFT172
RABL3 UNC119B KCTD17 DCDC2 KIF24 BBS1 CD2AP CEP41 RILPL1 DNAH8 NRXN1 RIPOR2 HRG ERICH3 CFAP20 YAP1 CCNO PALM TTBK2 EMP2 WDR11 DAAM2 ACTR3 ARL13B RHOD
PDGFA MKKS ZMYND10 CC2D2A DRC4 WAS STAP1 DRC9 WDR90 TMEM80 GDI2 MCIDAS KCNF1 MARCHF7 BAG4 DRC1 P2RY12 NDUFAF2 TRAPPC14 BBS5 IFT80 DNAAF3 ATP6V1D CORO1C CC2D2B
CPLANE1 ACTR2 RABL2B CEP128 TEKT3 KIF3B KIF2A ARHGAP44 TTC39C RHOQ ARHGEF6 CFAP70 B9D1 TTC21B DCTN1 IQUB USP9X ITGB1 FUZ CDC42EP3 POC1A SNX10 PIERCE2 TMEM237 MACIR
APC SEPTIN7 KANK1 MIEN1 SHTN1 FGD2 DNHD1 LRGUK RP2 ATP8B1 STK26 CFAP69 TCTN3 MYLK EXOC4 SLIT2 CFAP46 NME7 LRRC46 DUSP23 RABEP2 VCL CTTN ODAD1 PTPN23
GALNT11 CEP20 NTN1 RFX2 GSK3B ANLN ATG5 IFT43 EZR TMEM17 RILPL2 FBXW8 ASAP1 FAM161A INTU CNTROB IFT88 KCNQ1 NSUN7 RAP1GAP PIP5K1A RP1L1 DISC1 TGFB3 MIR214
RAC2 AHI1 MICALL1 RP1 BBS4 DNAAF10 CLXN IFT56 PFN4 MEIG1 CFAP97D1 TBC1D30 CEP126 VANGL2 FGD1 RPGRIP1 RAB11FIP3 BBS2 VDAC3 RAB10 ELMOD3 CSNK1D SPAG16 AIF1L MAK
TMEM216 ARL13A CCDC63 IFT70B PLEKHM1 ARL3 B9D2 LIMK2 SPATA6 DRC7 ARFIP2 RPGRIP1L RAPGEF6 KIF9 EHD1 IL5 SKP1 WASHC1 CFAP54 ARHGEF7 KATNIP IFT74 TEKT1 FER HOATZ
DYNLT2B KIF2C CLRN1 PRICKLE1 CEP135 RSPH9 ALPK1 PPP1R16B ANO6 HCK CDC42EP5 NUDCD3 AKIRIN1 ATXN10 LPAR1 TEKT5 RALA CFAP44 NLGN1 CEP19 ARHGAP24 MKS1 ARAP1 ELMOD1 CFAP91
HSP90AA1 NEK1 KIAA0586 CILK1 NEURL1 TTC12 CEP83 BBIP1 P2RX7 CFAP100 RAB29 LUZP1 PIK3R1 TBC1D31 NCKAP1 BRK1 TZMP1 PFN1 ARMC9 RPGR OCRL DZIP1 CFAP298 ATG3 DNAI2
DNM3 RBX1 MYCBPAP RAP2A BIN2 MYO3B BBS7 CEP70 CARMIL2 PLA2G3 TNF DNAAF1 PLPPR5 TCTN1 ATP6V0D1 DNAH3 C15orf62 RAC1 RAB11A EPHA2 PCM1 PFN2 BBOF1 SNAP29 CCL21
DNAAF11 POC1B UBXN10 DNAH12 WNT1 DNAI3 CCDC39 ARL6 CFAP73 RAPGEF2 IFT38 IFT57 CFAP65 RAC3 WRAP73 DRC2 DNAI4 HDAC6 EPS8L2 MAP4 BBS10 EHD4 TENM2 CCDC146 EVI5L
DYNC2LI1 PTPDC1 EHD2 HAP1 EPHB2 KIF3A OFD1 DYNC2I2 CAV1 NOTCH1 MIR196A1 LRRC45 MYO3A IFT22 IFT122 ATAT1 HYLS1 EMP3 DZIP1L RSPH6A DAW1 GBF1 CCDC15 TTLL1 EPS8
C2CD3 CFAP43 TAPT1 CDC42EP4 ARF6 RSPH1 DCX ODAD4 SPATA13 CCP110 ASB2 ARPC2 ENTR1 GAP43 CDC14C STAU2 TMEM138 SEPTIN2 FMNL3 FBXW5 KIF27 DNAH7 NME8 INPP5K CYLD
DNAH2 ODAD3 SPAG1 CEP162 TMEM107 CEP131 PIBF1 CCDC57 BAIAP2 ARMC2 ARMC12 TXNDC15 TRPM2 WDPCP DNAJB13 TBC1D21 IQCB1 CDC42 KCTD10 CDC14B FXYD5 AIF1 FLNA ODAD2 FNBP1L
ABI3 MAPK15 MTSS1 FSIP2 WDR44 E2F4 IFT27 SSX2IP DNAH1 SH3PXD2B TTLL3 LRRC23 CCDC181 ENKD1 SPEF2 S1PR2 SPEF1 FAM149B1 DYNLL1 TTLL5 CEP290 ARHGEF4 RSPH4A FARP2 CDC42EP1
CFAP221 CFAP206 CSF2 CCDC38 BBS9 RILP CFAP47 SRGAP2 GORAB PCNT KIT DEF8 CDC14A PARVB ZMYND12 CCDC28B DYNC2I1 SAXO1 TMEM231 TRIM32 CEP250 ABLIM3 CDKL1 CFAP157 DNAH5
TCTN2 ARHGAP35 ODF2L DNAL1 ODF2 GK2 NHERF1 TPGS1 FGD5 ABCC4 CCDC66 WASL S1PR1 NPHP1 SCLT1 DNMBP DMTN ADAMTS20 CFAP58 PLCE1 TESK1 CEP120 TTLL8 DNAH17 IFT52
MNS1 TTC8 JHY RAB8A CYFIP1 USP17L2 CCDC13 RCC2 DPYSL3 DNAAF4 EPS8L3 PLEK2 TSLIG3A HRAS TNIK ACTN2 WHAMM NDEL1 AGRN SDCBP YIF1B TBC1D7 ABLIM1 KIF3C FMR1
AVIL PMP22 CARMIL1 WDR19 AUTS2 CFL1 GSN FGD6 AKT1 PARVA ABI2 DNAAF2 FSCN1 PPP1R9B PRKCD CFAP74 CPAP PODXL CFAP263 PLK4 TEKT4 IFT20 EPS8L1 RAB34 ABLIM2
DNAAF5 EMP1 PLEK FAM110C FGD3 TBC1D32 CDC42EP2 STK36 IFT25 CDKL5 ABITRAM MARK4 CIBAR1 CEP164 DYNC2H1 ZMYND8 TMEM67 ESPN TENM1 CFAP61 TCHP PPP1R35 LRRK2 DNAAF6 SPAG17
GPM6A CROCC CCDC40 SYNE1 RAB11B IFT54 TWF2 SYNE2 TEKT2 SDCCAG8 RAB3IP QRICH2 PLXNB3 RAB23 KIAA0753 CIBAR2 FGD4 IFT81 TOGARAM1 DOCK11 COBL CPLANE2 WDR35 PIK3CA IFT46
CUL1 DNAI1 EHD3 SPACA9 CEP89 ADAMTS16 DNAAF8 SH3YL1 SRGAP2C
